protein targeting to ER
Dictyostelium discoideum, Gene Ontology annotations

The process of directing proteins towards the endoplasmic reticulum (ER) using signals contained within the protein. One common mechanism uses a 16- to 30-residue signal sequence, typically located at the N-terminus of the protein and containing positively charged amino acids followed by a continuous stretch of hydrophobic residues, which directs the ribosome to the ER membrane and initiates transport of the growing polypeptide across the ER membrane.

Identifier: GO:0045047
Synonyms: protein targeting to endoplasmic reticulum; protein-endoplasmic reticulum targeting; protein-ER targeting
Parent terms: is a protein targeting; is a establishment of protein localization to endoplasmic reticulum
Child terms with annotated genes: SRP-dependent cotranslational protein targeting to membrane (13); post-translational protein targeting to endoplasmic reticulum membrane (6)
Aspect: biological process
Evidence codes: IBA biological aspect of ancestor; IEA electronic annotation; ISS sequence or structural similarity

Genes annotated directly (2):
- DDB_G0289621 (hypothetical protein): involved in, IEA
- srpR (signal recognition particle receptor alpha subunit): involved in, ISS; IBA

Genes annotated directly: involved in, IBA (4):
- spc1 (microsomal signal peptidase subunit)
- spc2 (microsomal signal peptidase subunit)
- spc3 (microsomal signal peptidase subunit)
- srpRB (signal recognition particle receptor beta subunit)

Further genes annotated to more specific terms (15):
DDB_G0270206, DDB_G0272358, DDB_G0286131, sec61a, sec61b, sec61g, sgtA, srp14-1, srp14-2, srp19, srp54, srp68, srp72, srp9, ssr3
